Organism: Homo sapiens
Source: DSigDB
Evidence: PubChem bioassay activity

Targets (4):
- CYP1A2 (cytochrome P450 family 1 subfamily A member 2)
- CYP2D6 (cytochrome P450 family 2 subfamily D member 6 (gene/pseudogene)): Potency 39.8107 uM
- KCNH2 (potassium voltage-gated channel subfamily H member 2): Potency 1.9953 uM
- MPHOSPH8 (M-phase phosphoprotein 8): Potency 44.6684 uM

Compound: 5-(N-Methyl-N-isobutyl)amiloride
